GO term: chemokine (C-C motif) ligand 5 signaling pathway
Species: Bos taurus
Database: Gene Ontology annotations
Description: The series of molecular signals initiated by chemokine CCL5 binding to its receptor on the surface of a target cell, and ending with the regulation of a downstream cellular process, e.g. transcription.
Identifier: GO:0035689
Synonyms: CCL5-mediated signaling pathway; chemokine (C-C motif) ligand 5 signalling pathway; RANTES-mediated signaling pathway
Parent terms: is a chemokine-mediated signaling pathway
Aspect: biological process
Evidence codes: IEA electronic annotation

Genes annotated directly (1):
- CCL5 (C-C motif chemokine ligand 5): involved in, IEA
